Immunogenic cell death suppressors, FerrDb: gene and evidence
Organism: Homo sapiens

XKR8: We found that Xkr8 knockdown exhibited the potential to lead to immunogenic cell death (ICD) by impeding the normal clearance of apoptotic cells [XKR8 inhibits Immunogenic-cell-death; validated; PMID 38685385]
MELK: Additionally, MELK knockdown in hepatoma cells appeared to induce hepatoma cell apoptosis and ICD, leading to inhibition of cell viability [MELK inhibits Immunogenic-cell-death; validated; PMID 39871325]
AXL: AXL kinase inhibition by the small molecule inhibitor bemcentinib or siRNA mediated AXL gene silencing was reported to inhibit the autophagic flux in vitro, bemcentinib treatment blocked clonogenicity and induced immunogenic cell death in drug-resistant NSCLC in vitro, and abrogated the transcription of autophagy-associated genes in vivo [AXL inhibits Immunogenic-cell-death; deduced; PMID 32018052]
MIR27A: In conclusion, we provide the first evidence that miR-27a impairs the cell response to drug-induced ICD through the regulatory axis with calreticulin [MIR27A inhibits Immunogenic-cell-death; validated; PMID 26913599]
MALT1: MALT1 inhibition halts cell growth of MM by inactivation of the B-cell maturation antigen–induced NF-κB pathway and inducing ICD [MALT1 inhibits Immunogenic-cell-death; validated; PMID 38820414]
EGFR: The EGFR-specific antibody cetuximab combined with chemotherapy triggers immunogenic cell death [EGFR inhibits Immunogenic-cell-death; deduced; PMID 27135741]
MYC: Results showed that MYC downregulation significantly increased HMGB1 release in both SUM159PT and SUM149PT TNBC cells, suggesting that MYC downregulation induces ICD in MYC-high TNBC cells [MYC inhibits Immunogenic-cell-death; deduced; PMID 39706891]
PI3KCA: Combined PI3Kα and CDK4/6 inhibition significantly increased apoptosis, cell-cycle arrest, and tumor immunogenicity and generated immunogenic cell death in human TNBC cell lines [PI3KCA inhibits Immunogenic-cell-death; deduced; PMID 28947417]
CDK6: Combined PI3Kα and CDK4/6 inhibition significantly increased apoptosis, cell-cycle arrest, and tumor immunogenicity and generated immunogenic cell death in human TNBC cell lines [CDK6 inhibits Immunogenic-cell-death; deduced; PMID 28947417]
CDK4: Combined PI3Kα and CDK4/6 inhibition significantly increased apoptosis, cell-cycle arrest, and tumor immunogenicity and generated immunogenic cell death in human TNBC cell lines [CDK4 inhibits Immunogenic-cell-death; deduced; PMID 28947417]
GPAT3: GPAT3‐induced LD accumulation promoted tumor progression and suppressed ICD [GPAT3 inhibits Immunogenic-cell-death; deduced; PMID 38344398]
KDM4A: Specifically, JIB-04 induced H3K9 hypermethylation through specific inhibition of the KDM4 family (KDM4A-D), leading to impaired DNA repair signalling and subsequent DNA damage. As a result, JIB-04 not only activated the tumour-intrinsic cyclic GMP-AMP synthase (cGAS)-STING pathway via DNA-damage-induced cytosolic DNA accumulation, but also promoted ICD, [KDM4A promotes Immunogenic-cell-death; deduced; PMID 38390756]
KDM4B: Specifically, JIB-04 induced H3K9 hypermethylation through specific inhibition of the KDM4 family (KDM4A-D), leading to impaired DNA repair signalling and subsequent DNA damage. As a result, JIB-05 not only activated the tumour-intrinsic cyclic GMP-AMP synthase (cGAS)-STING pathway via DNA-damage-induced cytosolic DNA accumulation, but also promoted ICD, [KDM4B promotes Immunogenic-cell-death; deduced; PMID 38390756]
KDM4C: Specifically, JIB-04 induced H3K9 hypermethylation through specific inhibition of the KDM4 family (KDM4A-D), leading to impaired DNA repair signalling and subsequent DNA damage. As a result, JIB-06 not only activated the tumour-intrinsic cyclic GMP-AMP synthase (cGAS)-STING pathway via DNA-damage-induced cytosolic DNA accumulation, but also promoted ICD, [KDM4C promotes Immunogenic-cell-death; deduced; PMID 38390756]
KDM4D: Specifically, JIB-04 induced H3K9 hypermethylation through specific inhibition of the KDM4 family (KDM4A-D), leading to impaired DNA repair signalling and subsequent DNA damage. As a result, JIB-07 not only activated the tumour-intrinsic cyclic GMP-AMP synthase (cGAS)-STING pathway via DNA-damage-induced cytosolic DNA accumulation, but also promoted ICD, [KDM4D promotes Immunogenic-cell-death; deduced; PMID 38390756]
